basic amino acid transmembrane transport
Danio rerio, Gene Ontology annotations

The directed movement of basic amino acids from one side of a membrane to the other.

Identifier: GO:1990822
Parent terms: is a amino acid transmembrane transport; is a basic amino acid transport
Child terms with annotated genes: basic amino acid transmembrane export from vacuole (2); L-arginine transmembrane transport (8)
Aspect: biological process
Evidence codes: IEA electronic annotation

Genes annotated directly (2):
- si:dkeyp-120h9.1 (si:dkeyp-120h9.1): involved in, IEA
- slc25a29 (solute carrier family 25 member 29): involved in, IEA

Further genes annotated to more specific terms (8):
tmem44, slc66a1, slc7a2, slc7a3b, slc38a9, slc7a6, slc7a3a, slc7a1a
